Therapeutic Target Database, literature-reported target

Drugs by highest clinical status
Investigative: 1-Deoxy-D-Xylulose-5-Phosphate (inhibitor); 3-Phosphoglycerol (inhibitor); Pyridoxine-5'-Phosphate (inhibitor)

Function: Catalyzes the condensation of 1-deoxy-d-xylulose-5- phosphate (dxp) and 1-amino-3-(phosphohydroxy)propan-2-one to form pyridoxine 5'-phosphate (pnp).
EC number: EC 2.6.99.2
Synonyms: pdxJ; Pyridoxine 5'-phosphate synthase; PNP synthase
Gene: Bact pdxJ
Target: Bacterial Pyridoxal phosphate biosynthetic pdxJ (Bact pdxJ)
